peptidyl-tyrosine phosphorylation
Mus musculus, miEAA, miRPathDB GO Biological process mature

microRNAs (7):
mmu-miR-463-3p mmu-miR-378b mmu-miR-151-3p mmu-miR-1948-3p mmu-miR-142a-5p mmu-miR-3078-5p mmu-miR-206-3p
